# Exhausted CD8+ T cell, Pancreas, Pancreatic Ductal Adenocarcinoma

Organism: Homo sapiens
Source: CellMarker 2.0
Tissue: Pancreas
Condition: Pancreatic Ductal Adenocarcinoma

Marker genes (3):
- LAG3 (lymphocyte activating 3): experiment (PMID 33986743)
- PDCD1 (programmed cell death 1): experiment (PMID 33986743)
- TIGIT (T cell immunoreceptor with Ig and ITIM domains): experiment (PMID 33986743)

Cell Ontology: CL:0000625
Papers: Identification, Validation, and Utilization of Immune Cells in Pancreatic Ductal Adenocarcinoma Based on Marker Genes. Frontiers in immunology 2021 (PMID 33986743)
